miRNA binding
Sus scrofa, Gene Ontology annotations

Binding to a microRNA, a 21-23 nucleotide RNA that is processed from a stem-loop RNA precursor (pre-miRNA) that is encoded within plant and animal genomes.

Identifier: GO:0035198
Synonyms: microRNA binding
Parent terms: is a regulatory RNA binding
Aspect: molecular function
Evidence codes: IBA biological aspect of ancestor; IEA electronic annotation; ISS sequence or structural similarity

Genes annotated directly (6):
- AGO2 (argonaute RISC catalytic component 2): enables, IBA; IEA
- AGO3 (argonaute RISC catalytic component 3): enables, IBA
- QKI (QKI, KH domain containing RNA binding): enables, ISS
- TRIM71 (tripartite motif containing 71): enables, IBA; IEA
- ZC3H7A (zinc finger CCCH-type containing 7A): enables, IEA; IBA
- ZC3H7B (zinc finger CCCH-type containing 7B): enables, IEA; IBA

Genes annotated directly: enables, IEA (12):
RC3H1 FMR1 HNRNPA1 DDX21 ZNF346 PUM1 ZC3H10 YBX1 SOX4 PNPT1 PUM2 TARBP2
